allergic bronchopulmonary aspergillosis
Homo sapiens, Rat Genome Database disease ontology annotations

An aspergillosis that involves an allergic reaction due to the spores of Aspergillus moulds (A. fumigatus), which colonizes the mucus in the airways causing inflammation. The disease has symptom cough, has symptom wheezing and has symptom fever.

Identifier: DOID:13166
Synonyms: allergic bronchopulmonary aspergilloses; pulmonary aspergillus disease
Parent terms: is a invasive aspergillosis; is a respiratory allergy
Evidence codes: IAGP association of genotype and phenotype; IEP expression pattern; ISO sequence orthology

Genes annotated directly (13):
- CCL17 (C-C motif chemokine ligand 17): IEP PMID:17898016
- CCR1 (C-C motif chemokine receptor 1): ISO PMID:15951834
- CCR2 (C-C motif chemokine receptor 2): ISO PMID:10946288
- CFTR (CF transmembrane conductance regulator): IAGP PMID:11243954
- HLA-DQB1 (major histocompatibility complex, class II, DQ beta 1): susceptibility, IAGP PMID:23278646
- HLA-DRB1 (major histocompatibility complex, class II, DR beta 1): susceptibility, IAGP PMID:23278646
- ICAM1 (intercellular adhesion molecule 1): ISO PMID:7743671
- IGHE (immunoglobulin heavy constant epsilon): IEP PMID:28695805
- IL1A (interleukin 1 alpha): ISO PMID:8699818
- MBL2 (mannose binding lectin 2): IAGP PMID:11474427 | susceptibility, IAGP PMID:16487239
- TLR9 (toll like receptor 9): ISO PMID:18936185 | susceptibility, IAGP PMID:18275280
- TNF (tumor necrosis factor): ISO PMID:8699818
- TNFRSF1A (TNF receptor superfamily member 1A): susceptibility, IAGP PMID:20646338
